Compound: TINENGOTINIB
Species: Homo sapiens
Database: DGIdb

Targets (8):
- AURKA (aurora kinase A): inhibitor; GuideToPharmacology
- AURKB (aurora kinase B): inhibitor; GuideToPharmacology
- FGFR1 (fibroblast growth factor receptor 1): inhibitor; GuideToPharmacology
- FGFR2 (fibroblast growth factor receptor 2): JAX-CKB
- FGFR3 (fibroblast growth factor receptor 3): inhibitor; GuideToPharmacology
- FLT1 (fms related receptor tyrosine kinase 1): inhibitor; GuideToPharmacology
- JAK2 (Janus kinase 2): inhibitor; GuideToPharmacology
- KDR (kinase insert domain receptor): inhibitor; GuideToPharmacology
